Organism: Mus musculus
Source: RegNetwork

Targets (410):
4921509C19Rik, 9530068E07Rik, Abcc4, Abcg4, Abhd13, Abhd2, Acnat2, Acsm3, Actc1, Adgrb3, Ahctf1, Ahnak, AI481877, AI593442, Akap10, Als2, Amph, Ap4e1, Ap5s1, Appbp2, Arf3, Arid4a, Arid4b, Ash2l, Asph,
Atf2, Atl1, Atl2, Atp1b1, Atp6v1a, Atpaf1, Atxn1, B2m, B3galt6, Bag3, BC030476, Bcas3, Bcl2l1, Blcap, Bptf, Brd10, Brwd1, C77370, C87436, Camk2d, Camta1, Cbx3, Ccdc50, Ccl1, Ccn5,
Ccndbp1, Ccnyl1, Ccser2, Cd244a, Cd59a, Cd59b, Cdk13, Celf2, Celf4, Cenpq, Cep120, Cep57l1, Cfdp1, Chchd1, Chchd4, Chgb, Chmp4b, Chmp7, Chsy3, Col25a1, Coro1c, Cpd, Cpe, Cpeb1, Cpsf6,
Crebrf, Csnk2a2, Cstdc2, Ctbp2, Cul2, Cyb5r1, Cyth1, Dab1, Dazap2, Dchs1, Dcn, Dctn2, Dcun1d4, Ddx3x, Ddx3y, Ddx4, Defb12, Dhx15, Dlat, Dmd, Dnajb2, Dnajb4, Dnmt1, Dnmt3a, Dock3,
Dock4, Dpp3, Dtna, Dusp10, Dusp28, E2f6, Egr1, Ehbp1, Eif2b5, Eif5, Elk4, Ell2, Eml6, Endou, Erich4, Esr1, Esrp1, Etv1, Etv6, Exoc6b, Ezh2, Fam120c, Fam20b, Fam220a, Fank1,
Fastkd3, Fbxo32, Fbxw2, Fgf14, Fign, Fmnl2, Fn1, Fnip2, Foxa1, Gabpb2, Gapt, Gjc1, Gm7334, Gmfb, Gna13, Gng11, Gpr45, Gripap1, Grm4, Gtf2h1, Gxylt2, Hadhb, Hand2, Hcrtr2, Hectd1,
Helz, Hipk1, Hira, Hivep3, Hjv, Hmga1, Hmga1b, Hmgb1, Hnrnpa3, Hnrnpll, Hnrnpu, Hopx, Hormad1, Hoxd9, Hsd11b1, Hspa4l, Id4, Il15ra, Il16, Ip6k1, Irx5, Itga1, Kcna4, Kcnh5, Kcnj11,
Kcnk3, Kdm3a, Kdm4a, Kdm5b, Klf10, Klhdc1, Klhl29, Kpnb1, Kras, Lcorl, Lepr, Lgr4, Lif, Lrrn3, Lsm3, Luc7l, Luc7l2, Luc7l3, Lyset, Maco1, Mafb, Magi2, Manf, Map3k1, Mapk8ip1,
Matr3, Mbtps1, Mctp1, Mef2a, Mef2c, Mia, Mical3, Mien1, Mier3, Mkx, Mnat1, Morf4l1, Mpg, Mpz, Msra, Mtmr4, Muc17, Naa15, Naa50, Nab2, Naga, Nap1l4, Nars1, Ncbp1, Ncoa2,
Negr1, Neurl1b, Nfia, Nhlh2, Nhsl1, Nkrf, Nopchap1, Nova1, Npas3, Nptn, Nr1i3, Nr4a2, Nrbp1, Nsd3, Ntrk2, Nup188, Nup58, Omg, Onecut2, Optc, Pa2g4, Pan3, Pank1, Pax3, Pcbp2,
Pcgf5, Pcna, Pde4b, Pfkfb3, Phactr1, Phf19, Phf20l1, Phf6, Phip, Phtf2, Pip4k2a, Pip4p2, Pknox1, Pknox2, Plekha5, Plk2, Plp1, Pon2, Porcn, Ppfibp2, Ppp1r3a, Ppp2r5a, Pramel3a, Prdx6b, Prkcb,
Prkd3, Prpf4b, Prr15, Prr9, Prss44, Psap, Pskh1, Psma1, Psmc6, Pten, Ptgfr, Ptpn9, Ptprk, Qki, Rab18, Rab5b, Rab8b, Rad51d, Rag1, Rasal2, Rasip1, Rassf6, Rbfox1, Rbm18, Rbm33,
Ric8b, Rnf11, Rpa3, Rps6kl1, Rsf1, Rtn4, Rtn4rl1, Rufy3, Runx1t1, Rybp, Saraf, Scg5, Scn2b, Scyl2, Sdk1, Sec61a2, Sertad2, Setd7, Sh3bgrl, Sh3bgrl2, Sh3glb1, Shisa6, Shisal2b, Sir2l1, Slc16a13,
Slc1a2, Slc22a5, Slc6a14, Slf2, Smad4, Smarcc2, Smg7, Smim20, Snap91, Snapc3, Snrpb, Snx3, Socs5, Sox3, Sp140l2, Spry2, Srsf10, Ssr2, Stk3, Suz12, Sv2a, Syn2, Syncrip, Syngr3, Tab2,
Tacc1, Taf4, Taok2, Tardbp, Tbc1d23, Tbca, Tbl1xr1, Tceal1, Tdg, Tdrd7, Tead1, Tek, Tent4a, Tet2, Tfap4, Thnsl1, Tia1, Tial1, Tll1, Tmc5, Tmem51, Tmod2, Tmsb4x, Tnrc6c, Tpx2,
Traf3ip2, Trip12, Trit1, Trmt11, Tsen34, Tsg101, Tshz1, Tshz3, Ttc21b, U2af1, Ube2l3, Ube2v2, Ubfd1, Ubtf, Vdac2, Vim, Wsb2, Ythdf2, Ywhab, Ywhag, Zbtb21, Zbtb34, Zc3h14, Zc3h15, Zc3h4,
Zc3h7b, Zcchc2, Zfand6, Zfhx4, Zfp142, Zfp286, Zfp36l1, Zfp518a, Zfp821, Zswim5

Regulator: mmu-miR-883b-3p
